# Behcet's disease

Organism: Homo sapiens
Source: Enrichr library Rare Diseases AutoRIF Gene Lists
Set type: genes associated with a disease
Resource: https://amp.pharm.mssm.edu/geneshot/

Genes (105):
MTHFR, REN, CRP, CD86, CXCL1, FES, CD27, MICB, CD40, TG, MAL, KIT, TLR2, CCR6, BCR, CD69, IL17C, IL12RB2, CCL4, IL1RN, TNFAIP3, CD68, ABO, CD34, CAD,
INA, HNRNPA2B1, CCL2, IL10, CCR5, CD4, TTPA, NLRP3, IL17A, CD14, TLR9, FAS, UBAC2, HLA-A, HLA-B, CXCL8, CXCL10, AGA, VWF, CCL5, COIL, BAD, KIR3DL1, CIC, POLE,
RHO, PTPN22, IL23R, ACE, HLA-C, IL18, CTLA4, HP, ADA, GCA, MICA, IL2, C2, APC, CD28, STAT3, CAPS2, FOXP3, IL1B, RORC, ICAM1, SPR, PRKN, ITCH, CCR3,
ERAP1, C3, CD19, IL6, C9, MPO, PIGA, MIP, CCR1, NOD2, IRF8, ERG, TNFRSF1A, TNF, STAT4, MEFV, ACR, CXCL9, NOS3, CAPS, IL12B, TLR4, IL33, CXCR3, LAT,
HLA-DRB1, POMC, KLRC4, CD44, CD80
